# GO0006493 protein o linked glycosylation

Organism: Mus musculus
Source: miEAA, miRWalk GO mature

microRNAs (15):
mmu-miR-324-3p, mmu-miR-124-3p, mmu-miR-19b-3p, mmu-miR-340-5p, mmu-miR-301b-3p, mmu-miR-24-3p, mmu-miR-7b-5p, mmu-miR-34b-5p, mmu-miR-26a-5p, mmu-miR-30e-5p, mmu-miR-181a-5p, mmu-miR-136-5p, mmu-miR-15a-5p, mmu-miR-362-5p, mmu-miR-149-5p
